Organism: Danio rerio
Source: Alliance of Genome Resources disease annotations
Evidence codes: IEA electronic annotation; TAS traceable author statement

Associated genes (6):
- ace (angiotensin I converting enzyme (peptidyl-dipeptidase A) 1): implicated via orthology, IEA based on ACE (Hsa)
- agt (angiotensinogen): implicated via orthology, IEA based on AGT (Hsa)
- gla (galactosidase, alpha): implicated via orthology, IEA based on GLA (Hsa) | implicated, TAS (huh1) PMID:37670295; TAS (huh1) PMID:36613802
- naga (N-acetylgalactosaminidase, alpha): implicated via orthology, IEA based on gana-1 (Cel)
- vdra (vitamin D receptor a): implicated via orthology, IEA based on VDR (Hsa)
- vdrb (vitamin D receptor b): implicated via orthology, IEA based on VDR (Hsa)

Disease: Fabry disease
A sphingolipidosis that is characterized by the buildup of globotriaosylceramide in the body's cells and has material basis in X-linked inherited mutations in the GLA gene, encoding alpha-galactosidase A, on chromosome Xq22.
Identifier: DOID:14499
Synonyms: alpha galactosidase A deficiency; alpha galactosidase A deficiency disease; alpha galactosidase deficiency; Anderson-Fabry disease; angiokeratoma corporis diffusum; angiokeratoma diffuse
Parent terms: is a X-linked monogenic disease; is a brain small vessel disease; is a sphingolipidosis
